# Sudden loss of visual acuity

Organism: Homo sapiens
Source: Human Phenotype Ontology gene annotations

Severe loss of visual acuity within hours or days. This is characteristic of Leber hereditary optic neuropathy.

Genes with this phenotype in their diseases (5):
- CTNNB1 (catenin beta 1): Craniopharyngioma (ORPHA:54595, very rare)
- BRAF (B-Raf proto-oncogene, serine/threonine kinase): Craniopharyngioma (ORPHA:54595, very rare)
- CDH23 (cadherin related 23): TSH-secreting pituitary adenoma (ORPHA:91347, occasional); Prolactinoma (ORPHA:2965, occasional)
- AIP (AHR interacting HSP90 co-chaperone): Prolactinoma (ORPHA:2965, occasional)
- MEN1 (menin 1): Prolactinoma (ORPHA:2965, occasional)

Identifier: HP:0001117
Parent terms: is a Reduced visual acuity
